Organism: Homo sapiens
Source: ChEA3 tissue library, brain
Content: genes co-expressed with the factor in samples of this tissue

Co-expressed genes (300):
MTND5P20, RP11-618M23.1, PLEKHG7, AC005588.2, ZNF971P, RP11-882I15.1, LDHAL6CP, SRSF3, RDH16, ARHGAP15, TECRL, EDDM3CP, SDHCP3, HTN1, RP11-209D20.2, PARP15, CYSLTR1, CEP162, SFT2D2, DDI1, WTAP, CFAP69, POTEC, TIGD1, TCF4,
CHD9, RBBP6, REXO1L1P, SEPTIN7, ASTN2, ZMAT1, EYA4, AHCYP3, OPHN1, JMJD1C, LCLAT1, SRGAP2, EPPIN, SRSF6, TPH2, CPLANE1, SNRPGP10, RPS4XP5, FRK, ORC4, MORC4, PHIP, AKR1B15, IGFL4, STMN1,
AP002962.1, SHPRH, GADL1, PPP1CB, RP11-153M7.3, TRAPPC3L, HTRA4, MAP3K1, APOL4, MIPOL1, AL023806.1, TCAF2, ACSM2A, ZNF451, ZC3H11D, NFIA, CCDC82, ARL6IP1, ZNF292, SDCBP, RP1-76C18.1, CCDC88A, SAR1B, TP53INP1, RP11-749H20.3,
ALPK1, ZNF44, TEX35, RP4-635E18.9, SHISA9, RPAP2, CTD-2554C21.2, EYS, EIF4E, ZNF311, TMEM182, C3orf70, HTN3, AC008072.1, ATP10B, RP11-453D21.1, DENND4C, FSIP2, REV3L, PRKD3, NXNL2, REL, PATE4, WDPCP, ZNF300,
ABCC9, PUS7L, BZW1, SNTG1, SPATA6L, DCLRE1C, PTPRZ1, PUM2, EFCAB8, RP11-956A19.1, FAM241A, LINC02898, FCRL5, PPP1R12A, N4BP2L2, TTK, RPS26P21, ZNF471, KCNE4, PLEKHH2, FZD3, CSNK1A1, WEE1, LRRN3, MARCKS,
THOC2, MCTP2, FAM171B, ESCO1, SHC4, ZNF638, MMP16, CYSLTR2, CLN5, EFCAB3, ZSCAN30, ZBED8, NBPF14, RP11-460G11.2, MMS22L, SRGAP2C, ZMYM5, DELEC1, ZNF432, GCSAML, GNAI3, SLC22A25, ARID4A, ETV5, CTD-2272D18.2,
SRGAP2B, TMEM212, ZEB1, CALM2, ELOVL2, SCGN, PLA2G7, RND3, KLHL28, ARID1B, ZNF286A, ACSM2B, SIGLECL1, SLC35F1, NFIB, SREK1, RP11-526A4.1, ADAM32, HMGB1, SLFN12L, HSPE1-MOB4, ZNF812P, THUMPD1, XAF1, REDIC1,
AP000705.8, INTU, FMO5, FEM1C, RASEF, BNIP2, SKINT1L, DMTF1, RP11-484L7.2, RP11-226E21.4, CDH12P2, KIF20B, ABCA9, RP11-347C12.8, KYNU, FANCL, RP11-453N18.1, IQCF3, TFPI, ZNF736, C6orf62, ANKRD36C, CDC42BPA, ETNK1, ASPM,
C4BPB, RP11-187E13.3, MIR9-1HG, SCART1, VPS13B, HNMT, PAPOLA, GALR1, OR4A14P, DPY19L2, ACOT11, SEMA6D, IFT81, NOPCHAP1, KMT2C, TMC2, COX6B1P5, ENKUR, BNIP3L, HMGB1P19, VNN3P, IGDCC4, OLA1P3, RP11-521C10.1, HAT1,
ANKRD36BP2, ANKRD20A19P, CTCFL, ZNF436, MDM4, BLOC1S6, RBPJ, GGNBP1, POGZ, KLRD1, PGBD2, DYNAP, TBC1D32, TOB1, ETV1, EPM2AIP1, RP11-572P18.1, SOX6, RP11-505O17.1, CTD-2342N23.2, TAF13P2, UGGT2, TCF12, ZNF180, PTPRG,
GAD1, SMG1P4, CAPZA2, ZNF417, AEBP2, MYOM3, USP47, ASB3, CACNB2, MYORG, SULT1B1, BAZ2B, SLC6A20, UBE2W, NUP107, FOXG1, PCDHGA1, UBA6, NPAP1, SYCP1, CCDC122, PCMTD2, CMTR2, CFAP54, ANKRD10,
RP11-9J18.1, LCORL, NAA25, SALL3, RP5-1063M23.3, BNIP3P17, SYNE2, SLC25A36, XRRA1, ALDH9A1, KIR3DX1, ZNF519, LYN, RPL21P44, FABP7, PDS5B, KIF18A, ROBO2, FAM76A, IL20RB, B3GALT1, ATP9B, NEMF, MPPED2, KANSL1L

Transcription factor: ZNF439 (zinc finger protein 439)
